# PMC7789679-13287 2020 2062 MOESM3 ESM.docx-3-Supplementary Table 4 MSC Secretome Following IL-1β Stimulation MSC

Organism: Homo sapiens
Source: Enrichr library Rummagene transcription factors
Set type: gene sets mined from supplementary tables of open-access papers
Resource: https://rummagene.com/

Genes (165):
SRPX2, MMP2, YWHAE, TNC, HSPE1, PDIA4, TPM4, EEF2, ALDH1A1, PKM, QSOX1, TAGLN, LGALS1, TIMP2, GALNT1, VCAM1, LOXL2, SERPINE1, HSPG2, MANBA, HPX, OGN, YWHAZ, ITIH1, TPP1,
TKT, MMP13, SERPINE2, HSPD1, SEMG1, FBN1, ABI3BP, GALNT5, KRT78, MMP1, MDH2, COL14A1, P4HB, HSP90AA1, SFN, CTHRC1, KRT1, MMP3, CALU, VIM, MMP10, HSP90AB3P, TGFB2, RPL7A, SMOC1,
EDIL3, SRPX, MYH9, AHNAK, CFL1, NUCB1, NID2, UBA52, PTX3, FNDC1, NUCB2, LGALS7, PDIA3, BMP1, IL6, YWHAQ, MYL6, PRSS3P2, ANXA1, FGG, KRT77, TIMP1, PDIA6, COL6A3, CTSB,
COL7A1, RRBP1, TUBB, TPM3, GAS6, TXNDC5, FLNA, APOE, FN1, HSP90AA4P, CDH2, CFH, ANXA2P2, LMNA, LAMA1, C1S, CHI3L1, ENO3, FSTL1, CXCL12, GSN, HSPA5, TUBA1C, LBP, CHAD,
LASP1, HSP90AB1, HEXA, SERPINA1, POSTN, FABP1, HSP90B2P, FGB, PLEC, PGK1, ANPEP, FBLN1, PXDN, CALR, C1R, NUCLEOLIN, ENO1, STC2, SDF4, CLSTN1, PRSS3, VASN, FGA, GAPDH, ANXA2,
TGFBI, CD248, C3, PRSS1, SEMG2, VCL, SRGN, GPI, CRLF1, LUM, CCDC80, COL3A1, ANXA5, B2M, GANAB, COL5A1, MAN1A1, APP, MYH7, CTSD, ACTG1, CFB, COL12A1, LGALS3BP, TAGLN2,
GNB4, APOA1, S100A11, ATP5F1A, PFN1, PRSS2, PLG, PRDX1, HSP90B1, LRP1, CILP, GOLM1, CD109, GDI2, LGALS7B

Study: PMC7789679
